Organism: Homo sapiens
Source: Harmonizome dataset GeneRIF Biological Term Annotations
Set type: biological term
Association: gene-biological term associations from literature-supported statements describing functions of genes
Measurement: association by literature curation

Genes (14):
CTNNBIP1, NCAM1, GSK3B, GRM1, GRIN2A, CNR1, QKI, SLC6A4, NR3C1, CREB1, CNR2, SIGMAR1, COMT, TMEM18

Gene list: pfc
